Transcription factor: YY1 (YY1 transcription factor)
Species: Homo sapiens
Database: ChEA3 tissue library, hematopoietic
Content: genes co-expressed with the factor in samples of this tissue

Co-expressed genes (300):
GOT2P1, NPFF, SAT2, PRPF19, SZRD1, DUX4L34, LFNG, UBE2V1P1, CENPUP2, RPEL1, MTCO1P46, CLVS1, C1orf35, TRBJ2-6, PTPMT1, FAM86LP, XXBAC-BPG32J3.20, GOLGA6L17P, ATP13A2, MAU2, RP1-313L4.4, ASPM, CRYBG1, RP1-72A23.1, CTD-2349P21.1,
HNRNPL, SPANXC, DRICH1, EGLN2, ILF3, RGS19, APOA1, SOBP, E2F1, PPIAP26, TRBJ2-7, TMEM121, CLASRP, MTA2, PRRC2B, EXOC7, U2AF2, SF1, RPS8, MAZ, ACIN1, NFKBIL1, DDX54, SMARCD1, PPP6R1,
GSTM5, RBM15B, PSPC1P2, PTBP1, KMT2B, MTA1, IGHJ6, CIRBP, SON, SYNCRIP, UBTF, HNRNPUL1, GNB1, RP11-19J3.5, RPS6KA3, ZNF768, PCBP1, TMCO5A, RNASEH2B, OSTCP4, RP13-685P2.8, KHSRP, RPL6, NRROS, TRAPPC9,
MAFG, GLS, HNRNPUL2, RP4-633H17.2, TRIM28, EEF2, WDFY4, ZNF777, OVGP1, FBXL19, YBX1, DAZAP1, SNRNP70, SFPQ, PIK3CG, RPL7A, HNRNPA0, HDGF, ATXN7L3, ALYREF, NOP53, RAD17P2, SF3A2, ERF, TNRC18,
CIC, KLF16, KLF13, SRBD1, ZMIZ1, ZNF316, NR3C2, TPT1, ZFP91, PRR12, CTB-180A7.8, EXOSC9, RP11-545M17.3, LMNB1, BRD2, ANAPC2, ILRUN, PPP3R1, ATP2A2, FABP5P3, HNRNPK, YWHAG, RPL11, SENP3, RPS24,
HCFC1, PPAN-P2RY11, INTS1, CSNK1G2, LDB1, WDR5, TRIM11, ATXN2L, ZBTB12, TOMM20, SRF, SREBF2, RPL4, SMARCB1, CDC14A, SRRM2, PRRC2A, ARHGEF2, PLXND1, KIF5B, NOP9, NOLC1, DCAF15, ZNF219, PTPN23,
RPS4X, TUBB, TRAPPC10, HNRNPUL2-BSCL2, DDX21, ZNF512B, IPO7, RPL17, RPS2P52, RPS12, EIF3A, NUMA1, PTGES2, WDR82, CHST11, SLC25A3, BLTP2, PAQR4, RAVER1, RPL22, CBFA2T3, ATF4, BAG3, AC138744.2, SBF1,
KDM5C, CHD3, EIF4G1, KHDRBS1, MTND5P8, AKT1, FAM168B, RPL13A, NOTCH1, RCC2, TCHH, GATAD2A, CSDE1, IDH2, MACROH2A1, ZNF646, GRAMD4, AC015688.3, RP11-958N24.1, CDKN1B, CTC-295J13.3, SEC16A, PCNX3, CHERP, PGF,
FBRS, REXO1, TREX1, TNPO2, TRIR, RPL26, POLR2A, KMT2D, OPN1SW, CEP55, DENND11, MGAT4B, UBR4, HK2, RGS17P1, SH2B2, HNRNPM, DYRK1A, EIF4G2, ZNF598, B4GALT7, PPP1R9B, ZFYVE27, CITED4, PA2G4,
LMNB2, SSRP1, SYMPK, NEURL4, UBALD1, OR5BK1P, COMTD1, FZR1, LEMD2, CSK, GNA15, USP19, COL23A1, CHTOP, APH1A, UPF1, SCO2, EVL, RP11-603B24.2, RP4-740C4.5, RPL10A, SRCAP, USP1, MLLT6, POM121,
PLCB3, HIGD1AP10, RALB, TMEM259, PWWP2B, CHPF2, UBQLN1, SPN, SCAF1, RP4-583P15.14, SPPL2B, HASPIN, PSME3, TELO2, PTPN7, NRG2, ZXDC, H2AX, CNOT3, RP11-549B18.3, RP11-32A1.2, OR7E96P, DDX39B, SART1, GRK2,
PBX2, RAPGEF5, MRPS34, DDX17, TLE5, E4F1, MTOR, CDC16, THRA, SRSF1, ZNF664, CLUH, ANKRD53, SCYL1, NELFB, MEF2D, RBM33, PKD1P1, CCDC78, SRRT, RALY, PRPF40A, ZMIZ2, LLNLR-304A6.2, CCNI
